# SUMO polymer binding

Organism: Mus musculus
Source: Gene Ontology annotations
Aspect: molecular function
Evidence codes: IBA biological aspect of ancestor; IDA direct assay; IEA electronic annotation; ISO sequence orthology; ISS sequence or structural similarity

Binding to a polymer of the small ubiquitin-like protein SUMO.

Genes annotated directly (5):
- Casp8ap2 (caspase 8 associated protein 2): enables, ISS; ISO
- Rnf111 (ring finger protein 111): enables, ISS; IBA; ISO
- Rnf4 (ring finger protein 4): enables, ISS; ISO; IEA
- Simc1 (SUMO-interacting motifs containing 1): enables, IBA; ISO
- Sobp (sine oculis binding protein): enables, IDA PMID:23086935

Identifier: GO:0032184
Synonyms: Smt3 polymer binding
Parent terms: is a SUMO binding
